Gene list: SCH 23390
Species: Homo sapiens
Database: Harmonizome dataset CTD Gene-Chemical Interactions
Description: A benzazepine that is 2,3,4,5-tetrahydro-3-benzazepine bearing a phenyl substituent at position 1, a methyl substituent at position 3, a chloro substituent at position 7 and a hydroxy substituent at position 8. (Chemical Entities of Biological Interest Ontology, CHEBI_73297)
Link: http://ctdbase.org/detail.go?type=chem&acc=C534628
Set type: chemical
Association: gene-chemical associations by manual literature curation
Measurement: association by literature curation

Genes (33):
ADCY5 CACNA2D1 CALCA CAMK2A CREB1 DRD1 DRD2 DRD3 EIF2AK3 ELK1 ERN1 FADD FOS FOSB GFAP HSPA5 IL10 MAPK1 MAPK3 NFATC3 NFATC4 NFKBIA NPY NR3C1 PPP3CA
PPP3CB PPP3R2 RELA RGS4 RPS6KA5 SIGMAR1 TH UGT2B15
